Pelophylax fukienensis: curated Gene Ontology annotations
Source: UniProt-GOA
Evidence codes: EXP inferred from experiment; IDA direct assay; ISS sequence or structural similarity

defense response to Gram-negative bacterium (biological process, GO:0050829)
- Q2UXW0 (Brevinin-1P): involved in, ISS

defense response to Gram-positive bacterium (biological process, GO:0050830)
- Q2UXW0: involved in, ISS

hemolysis in another organism (biological process, GO:0044179)
- Q2UXW0: involved in, ISS in interaction with taxon 9606

extracellular region (cellular component, GO:0005576)
- Q2WCN8 (Pelophylaxin-1): located in, IDA PMID:16139927; located in, EXP PMID:16139927
- Q2WCN6 (Pelophylaxin-3): located in, IDA PMID:16139927; located in, EXP PMID:16139927
- Q2WCN5 (Pelophylaxin-4): located in, EXP PMID:16139927; located in, IDA PMID:16139927
- Q2UXW0: located in, ISS
- Q2WCN7 (Pelophylaxin-2): located in, EXP PMID:16139927; located in, IDA PMID:16139927
